Disease: nephronophthisis-like nephropathy 1
Species: Xenopus laevis
Database: Alliance of Genome Resources disease annotations
Description: A nephronophthisis that has material basis in homozygous mutation in the XPNPEP3 gene on chromosome 22q13.2.
Identifier: DOID:0111117
Synonyms: NPHPL1; XPNPEP3-RELATED CONDITION
Parent terms: is a nephronophthisis
Evidence codes: IEA electronic annotation

Associated genes (1):
- xpnpep3.L (X-prolyl aminopeptidase 3, mitochondrial L homeolog): implicated via orthology, IEA based on XPNPEP3 (Hsa)
